Organism: Homo sapiens
Source: ChEA3 tissue library, lung
Content: genes co-expressed with the factor in samples of this tissue

Co-expressed genes (300):
RBMY1J, SLC19A2, FAM181A, LONRF3, PRIMA1, RP11-707E21.1, SYBU, SFRP5, HOXD1, DMBT1, TFCP2L1, MRPL42P2, RP11-599B13.9, TIPARP, MED26, LURAP1L, IL20RA, LGI3, CRTAC1, PDCL3P4, HEXIM1, PPP1R10, DNM1P24, PPP4R4, OR7E25P,
NR0B2, ZSCAN12P1, ADCY8, ERRFI1, RTN4RL1, AGTR2, ALOX15B, F11, XAGE2, IQCN, PIGA, CCT8P1, ATP8B5P, CSPG4P10, SGMS2, SCN1A, GOLGA2P10, ARC, IL34, ZFAND6P1, RP11-383G10.1, PLA2G4E, OR5AP1P, MFSD2A, ERF,
DYRK3, KLF5, MICAL2, KNDC1, RP11-582E3.5, SLC22A3, SFTPD, SYNDIG1L, LRP2, AC004004.2, RASL11A, TRIB1, ABCA3, RP11-232D9.2, OR2Z1, RP1-13D10.2, ATF3, SNX25, SLC25A44, LDLR, MTCYBP17, RP1-300I2.2, POLR3H, SLC46A2, PIP5K1B,
CLCNKB, RBMY1F, CNTROB, RBBP6, SIRT1, DUOXA1, PLA2G3, RAB9AP4, MC3R, PDE4C, ZNF385B, AC084121.14, CFTR, KB-1125A3.10, RP11-75A9.1, AC002069.6, OR4A18P, GOLGA2P7, RP11-529I21.2, LRRK2, TFAMP1, CXCL17, RP11-659P15.2, RP11-432M8.3, RPS12P15,
ZCCHC12, RP13-362E11.3, RP11-107C10.1, TAS2R1, RP4-808O4.2, NAPSA, PAXBP1P1, DUTP3, AL050303.12, IGLVI-68, MID1IP1, CPB2, OR4A40P, NIM1K, AC254995.1, VN1R3, TOMM22P3, INPP5J, SCTR, RP11-350G8.4, SCP2D1, JUN, TTC39A, HNRNPDLP1, SPRY4,
POLG2, XXBAC-BPG13B8.11, HPRT1P3, C11orf96, RYBP, DCC, BRD2, ZFAND5, RP13-608F4.5, CTD-2151A2.2, TMPRSS2, RARRES2P2, USP17L18, NECAB3, AADAC, AKIRIN2P1, AC009480.4, FKBP4P6, RP11-25P11.2, EPHA2, CENPUP1, MARK2P17, POM121L8P, RP11-280K24.6, IFNWP18,
RP11-498M14.1, OR52M2P, FNDC3CP, DUOX1, FHDC1, ZNF971P, KLHL15, PRAMEF20, LTO1P1, TCIM, FAM90A27P, RP11-80F22.16, RP11-77B22.1, RP11-812E19.5, FOSB, PLA2G4F, RP11-983G14.5, RP11-152F13.13, WIF1, OR4D2, KRTAP13-5P, USP54, RP11-616M22.9, RP11-331H2.4, MAGEA13P,
CTD-2011G17.1, CH507-42P11.8, LL0XNC01-221F2.2, MRPS33P4, AC018880.2, AC010740.1, RAP1GAP, RP11-8L8.1, SIGLEC28P, UBQLN4P2, RP11-349G13.2, PMM1, GGT2P, SNX18P10, RP11-456P18.2, CYP2U1, FAM184A, AC000362.1, SLC25A25, SLC16A11, HBEGF, ACADL, AP000648.6, CTD-2564P9.3, OR4A9P,
CH507-236L23.4, CDC42EP4, MTND2P11, ZAR1, CLDN17, PVALEF, ICAM4, RP11-97N10.1, P3H2, ANKRD26P2, RPSAP39, AC063976.1, RP1-138B7.6, GSTA7P, TACC2, GGT3P, FABP5P14, SERTAD1, RP11-983G14.2, FAM90A6P, MST1P2, ASB10, AC007115.3, ZBTB5, DUX4L20,
DUX4L22, DUX4L23, DUX4L24, RP11-603B13.1, RASGRF1, EXTL2P1, VN1R70P, AC079776.6, FGF3, OR4A46P, RP3-492P14.2, NECAB1, RP11-810K23.10, RP11-335L23.2, CAMSAP3, PRSS58, RP11-775A1.2, IGHEP1, RP11-56P9.4, AC012075.1, OR52E6, OR4C9P, GPRC5C, RP4-800O15.3, OR5L2,
AC006022.4, JUND, RP4-555N2.4, RAB42P1, RP11-589F4.2, CNN2P8, RP4-614C10.3, RASSF10, RP11-778D9.9, MYLIP, OR51A7, BSNDP4, MMP26, CTC-235G5.2, EEF1DP8, RP1-229K20.8, RP11-5P18.10, ACTRT1, TUBBP11, LONRF2, AC073135.2, SETP15, TMEM164, RP11-60C6.3, SCGB1D1,
CTD-2057J6.1, OR4V1P, AC016907.2, RP4-738P15.4, OR4C14P, RP11-296C13.1, SLC26A9, C7orf33, TXLNG, ZNF281, RP11-127H13.1, MGAT2P2, RP11-144O23.8, SELENBP1, SAPCD2P4, PSMC1P6, ZNF285CP, RP11-382F24.1, RP13-977E11.1, MRGPRX4, RP3-468B3.4, RPS19P6, RP11-61D1.3, SEPHS1P6, ST13P14

Transcription factor: ASCL3 (achaete-scute family bHLH transcription factor 3)
